Organism: Saccharomyces cerevisiae S288C
Source: Gene Ontology annotations
Aspect: molecular function
Evidence codes: IBA biological aspect of ancestor; IEA electronic annotation; IMP mutant phenotype

Genes annotated directly (1):
- BDS1 (sulfuric ester hydrolase): enables, IMP PMID:15947202; IEA; IBA

GO term: linear primary-alkylsulfatase activity
Catalysis of the reaction: a primary linear alkyl sulfate ester + H2O = a primary alcohol + H+ + sulfate.
Identifier: GO:0018741
Parent terms: is a sulfuric ester hydrolase activity
